GO term: proteoglycan metabolic process
Species: Gallus gallus
Database: Gene Ontology annotations
Description: The chemical reactions and pathways involving proteoglycans, any glycoprotein in which the carbohydrate units are glycosaminoglycans.
Identifier: GO:0006029
Synonyms: proteoglycan metabolism
Parent terms: is a glycoprotein metabolic process
Child terms with annotated genes: proteoglycan biosynthetic process (53); proteoglycan catabolic process (19); heparan sulfate proteoglycan metabolic process (34); heparin proteoglycan metabolic process (3); keratan sulfate proteoglycan metabolic process (5); chondroitin sulfate proteoglycan metabolic process (25); dermatan sulfate proteoglycan metabolic process (11)
Aspect: biological process
Evidence codes: IEA electronic annotation

Genes annotated directly (2):
- ADAMTS12 (ADAM metallopeptidase with thrombospondin type 1 motif 12): involved in, IEA
- B4GALT7 (beta-1,4-galactosyltransferase 7): involved in, IEA

Further genes annotated to more specific terms (73):
- A0A1D5P9Q8
- A0A8V0XQM5
- A0A8V0Z095
- A0A8V0Z1U8
- ADAMTS20 (ADAM metallopeptidase with thrombospondin type 1 motif 20)
- ADAMTS4 (ADAM metallopeptidase with thrombospondin type 1 motif 4)
- ARSB (arylsulfatase B)
- B3GALT6 (beta-1,3-galactosyltransferase 6)
- B3GAT1 (beta-1,3-glucuronyltransferase 1)
- B3GAT1L (beta-1,3-glucuronyltransferase 1 like)
- B3GAT3 (beta-1,3-glucuronyltransferase 3)
- B3GNT7 (UDP-GlcNAc:betaGal beta-1,3-N-acetylglucosaminyltransferase 7)
- B4GALT4 (beta-1,4-galactosyltransferase 4)
- BMPR1B (bone morphogenetic protein receptor type 1B)
- CANT1 (calcium activated nucleotidase 1)
- CHPF (chondroitin polymerizing factor)
- CHPF2 (chondroitin polymerizing factor 2)
- CHST1 (carbohydrate sulfotransferase 1)
- CHST10 (carbohydrate sulfotransferase 10)
- CHST12 (carbohydrate sulfotransferase 12)
- CHST13 (carbohydrate sulfotransferase 13)
- CHST14 (carbohydrate sulfotransferase 14)
- CHST3 (carbohydrate sulfotransferase 3)
- CHST6 (carbohydrate sulfotransferase 6)
- CHST7 (carbohydrate sulfotransferase 7)
- CHST8 (carbohydrate sulfotransferase 8)
- CHST9 (carbohydrate sulfotransferase 9)
- CHSY1 (chondroitin sulfate synthase 1)
- CHSY3 (chondroitin sulfate synthase 3)
- CSGALNACT1 (chondroitin sulfate N-acetylgalactosaminyltransferase 1)
- CSGALNACT2 (chondroitin sulfate N-acetylgalactosaminyltransferase 2)
- DSE (dermatan sulfate epimerase)
- DSEL (dermatan sulfate epimerase like)
- EXT1 (exostosin glycosyltransferase 1)
- EXT2 (exostosin glycosyltransferase 2)
- EXTL1 (exostosin like glycosyltransferase 1)
- EXTL3 (exostosin like glycosyltransferase 3)
- FAM20B (FAM20B, glycosaminoglycan xylosylkinase)
- GLB1 (galactosidase beta 1)
- GLCE (glucuronic acid epimerase)
- GNS (glucosamine (N-acetyl)-6-sulfatase)
- GPC1 (glypican 1)
- GUSB (glucuronidase beta)
- HEXA (hexosaminidase subunit alpha)
- HEXB (hexosaminidase subunit beta)
- HGSNAT (heparan-alpha-glucosaminide N-acetyltransferase)
- HPSE (heparanase)
- HS2ST1 (heparan sulfate 2-O-sulfotransferase 1)
- HS3ST1 (heparan sulfate-glucosamine 3-sulfotransferase 1)
- HS3ST1L (heparan sulfate glucosamine 3-O-sulfotransferase 1-like 1)
- HS3ST3A1 (heparan sulfate-glucosamine 3-sulfotransferase 3B1)
- HS3ST4 (heparan sulfate-glucosamine 3-sulfotransferase 4)
- HS3ST5 (heparan sulfate-glucosamine 3-sulfotransferase 5)
- HS3ST6 (heparan sulfate-glucosamine 3-sulfotransferase 6)
- HS6ST1 (heparan sulfate 6-O-sulfotransferase 1)
- HS6ST2 (heparan sulfate 6-O-sulfotransferase 2)
- HYAL1 (hyaluronoglucosaminidase 1)
- IDS (iduronate 2-sulfatase)
- IDUA (iduronidase, alpha-L-)
- IGF1 (insulin like growth factor 1)
- LOC101747844 (carbohydrate sulfotransferase 9-like)
- NAGLU (N-acetylglucosaminidase, alpha)
- NDST1 (N-deacetylase and N-sulfotransferase 1)
- NDST2 (N-deacetylase and N-sulfotransferase 2)
- NDST3 (N-deacetylase and N-sulfotransferase 3)
- NDST4 (N-deacetylase and N-sulfotransferase 4)
- SGSH (N-sulfoglucosamine sulfohydrolase)
- SLC35B2 (solute carrier family 35 member B2)
- SULF1 (sulfatase 1)
- SULF2 (sulfatase 2)
- UGDH (UDP-glucose 6-dehydrogenase)
- XYLT1 (xylosyltransferase 1)
- XYLT2 (xylosyltransferase 2)
